Organism: Sus scrofa
Source: Gene Ontology annotations
Aspect: biological process
Evidence codes: IBA biological aspect of ancestor; IEA electronic annotation

Genes annotated directly (4):
- F2RL1 (F2R like trypsin receptor 1): involved in, IEA
- PTPN22 (protein tyrosine phosphatase non-receptor type 22): involved in, IEA
- TRIM3 (tripartite motif containing 3): involved in, IEA
- WDFY1 (WD repeat and FYVE domain containing 1): involved in, IBA; IEA

GO term: positive regulation of toll-like receptor 3 signaling pathway
Any process that activates or increases the frequency, rate, or extent of toll-like receptor 3 signaling pathway.
Identifier: GO:0034141
Synonyms: positive regulation of TLR3 signaling pathway; positive regulation of toll-like receptor 3 signalling pathway
Parent terms: is a regulation of toll-like receptor 3 signaling pathway; is a positive regulation of pattern recognition receptor signaling pathway; is a positive regulation of intracellular signal transduction
Regulates: positively regulates toll-like receptor 3 signaling pathway
